GO0007172 signal complex assembly
Homo sapiens, miEAA, miRWalk GO mature

microRNAs (17):
hsa-miR-138-5p hsa-let-7c-5p hsa-miR-221-3p hsa-miR-21-5p hsa-miR-193a-3p hsa-miR-137-3p hsa-miR-124-3p hsa-miR-205-5p hsa-miR-7-5p hsa-let-7e-5p hsa-miR-296-3p hsa-miR-128-3p hsa-miR-23b-3p hsa-miR-33a-5p hsa-miR-877-3p hsa-miR-92a-3p hsa-miR-335-5p
